Factor: Nfkb1 (nuclear factor of kappa light polypeptide gene enhancer in B cells 1, p105)
Species: Mus musculus
Database: ChIP-Atlas target genes
Method: ChIP-seq peaks within 1 kb of the transcription start site, averaged over public experiments; at most 1,000 genes are listed

Genes ranked by mean peak score (999):
Hpn, Slc6a12, Gpbp1, Wrap53, Trp53, N4bp2l1, H2-Q4, Nfkb2, Matcap1, Myadm, Ccdc107, Cxcl2, St6galnac6, Tnip1, Pigv, Mtmr14, Slc29a2, Cd74, Cxcl10, Kri1, Adgre1, Acot7, Sumo1, Rrp8, Ilk,
Zfp984, Nos2, Rab44, Jak2, Cd83, Kcnab1, Scn8a, Ankrd33b, Dusp2, Abca1, Sirt2, Nfkbib, Zfp991, Nab1, Tnfsf13b, Psme2, Eapp, Stxbp1, Mettl14, Casp4, Gbp6, Birc3, Il1b, Dennd4b, Slc39a13,
Vars1, D17H6S56E-5, Ctrc, Relb, Ccl3, Apobec3, Map4k2, Denr, Myl4, Cdc27, Katna1, Atg10, Aff1, Chrac1, Chst3, Phlda1, Slc39a4, Efna2, Camkk2, H2-T22, Gm6034, Arpin, H2-T10, Arhgap24, Nfkbia,
Tlr2, Ly9, H2-Q8, H2-Q6, Vipr1, Lyzl4, Cxcl1, Cd70, G3bp1, Rbm19, Nr1d2, Arhgdib, Pacc1, Fpr1, Dgkg, Zfp811, Gramd1b, Rel, H2-Q9, H2-Q7, Alox12, Bbc3, Lcn2, Camp, Iqgap3,
Grk3, B2m, Sdc4, Lrrfip1, Sumf1, Mki67, H1f10, Ifitm2, H2-Aa, Cd69, Nfkb1, Akr1b8, Sun2, Traf3, Znrf1, Clec12a, Ino80e, Hirip3, Itga4, Cyba, Ifngr2, Tgm2, Rfx5, Zfp268, Lacc1,
Ccdc122, Fhit, Alyref2, Klhl25, Zfp84, Trim29, Lrch3, Tnfaip2, Il27, Tpr, Odr4, Pgghg, Cks2, Setx, Bcl3, Lpcat2, Adamts13, Ebi3, Rhog, Clic4, Gsdmd, Cish, Sppl2a, Ptpn2, Nr1d1,
Tnf, Gramd1a, Mknk2, Ppp1r18, Cdk17, Tifa, Tufm, Stard4, Rps29, Bcl6b, Maff, Layn, Stx11, Ehd1, Polr2a, Nfkbiz, Crebzf, Tada1, Neurl3, Ehf, Serhl, Rab32, Dcpp1, Mrpl17, Hmgcs1,
Dennd4a, Ntpcr, Zbtb3, Zkscan17, Kif23, Atr, 1700065D16Rik, Pot1a, Tmco6, Tank, Mvp, Rab12, Gtf3c6, Nfkbid, Epb41l2, Tnfaip8l1, N4bp3, Tor3a, Slc49a4, Ncor2, Lrp11, Uap1, Ubp1, Cyfip1, Ift57,
Dmxl2, Bcl10, Rabgef1, Kansl1l, Fam110a, Hvcn1, Sdhaf1, Ptpdc1, Stk10, Dusp5, Birc5, Azin1, P2ry1, Foxd2, Irf2, Tapbp, C1s2, Echdc3, Zfp446, Creb1, Acer2, Sly, Maz, Gm20931, Erich1,
H2-M2, Hck, Rab27b, Gltp, Acyp1, Slc15a3, Dglucy, Ccrl2, St3gal3, Srd5a3, Trim69, Olr1, Cyb5a, Irf1, C1s1, Fas, Il7, Rev3l, Ivns1abp, Furin, Lclat1, Edem3, Amz2, Ahi1, Lilrb4b,
Rela, Smap1, Klhl5, Ezh2, Slc38a7, Nrp2, Shtn1, Nlrp3, Manbal, Dock10, Nqo2, Brd1, Rps2, Zbtb26, Rabgap1, Dlgap4, Meig1, Mia2, Zbtb10, Malt1, Ctsz, Trex1, Nsun6, Arl5b, Zfhx3,
Nfe2l1, Mmp9, Slc37a4, Ier2, Ddit3, Klhl24, Mrpl48, Polr1e, Atrnl1, Rarg, Uhrf1, Adam5, Zmym6, C1qc, Tet3, Itgal, Il15, Dedd2, Pheta1, Lilrb4a, Kpna4, Parp8, Tsku, H1f8, Ttc7,
Tes, Wdr70, Pea15a, Pira2, Ubac2, Nbeal1, Csf1, Zfp429, Parp16, Tkfc, Ddb1, Ampd3, Usp38, Sbf2, Cyp4v3, Ptgr2, Orai2, Ptpra, Gbp5, Urb1, Zfp821, Mgat4a, Ist1, Eif6, Fchsd2,
Tnfaip3, Htra2, Baz1b, Vezf1, Dmpk, Fcrlb, Pcnx1, Smad5, Stk3, Cyrib, Pggt1b, H4c1, H3c1, Cfb, Il1rn, Bcl7c, Prr5l, Ccl8, Zbtb5, Il4i1, Btc, Eif5a, Ahctf1, Ppie, Capn5,
Sac3d1, Pik3r1, Frmd4b, Tor4a, Zfp617, Gbe1, Ahnak, Arf4, Serpina3g, Serpina3f, Fcgr3, Zbtb1, Tnfaip8, Wdr19, Limd2, C1qa, Bin1, Clec4a1, Eif3c, Med13, Cdk12, Elp5, Ctdnep1, Gadd45b, Sh3bp1,
Ptpre, St7, C1qb, H2-L, H2-D1, Afg2b, Ifnar1, P2ry14, Ifrd2, Ripk2, Plpp1, Cxxc4, Plekhf2, Ggnbp2, Actr3, Srebf1, C1galt1, Shq1, Rcbtb2, Sin3a, Cd44, 2410002F23Rik, Stimate, Sfxn1, Yju2,
Polg, Hipk3, Pbxip1, Trib3, Septin8, Zfp593, Il4ra, Creld2, Alg12, Hapstr1, Pcnx3, Map3k11, Patl1, Tfe3, Pwwp2b, Tlr3, Tgfbrap1, AI597479, Gm9949, Adrb2, Atat1, Dapk3, Prmt9, Ccdc43, Zfp36l2,
Rbpms, Zfp607a, Nbn, Irgq, Rasgef1a, Stn1, Fndc3b, Cpsf2, Poldip3, Ipo5, Tspan14, Slc35b2, Pira1, Mob3c, H4c8, Rasgef1b, Mphosph8, Ifrd1, Filip1l, Mcemp1, Ccdc88b, Ubtf, Prrc2a, Tnip3, Adprh,
Stx6, Txnrd1, Zfta, Slfn2, Rgs19, Sipa1l3, Prnd, Pih1d2, Nkapd1, Clp1, Zp1, Yipf3, Polr1c, Pou2f2, Zfp52, Tjap1, Gas7, Barhl1, Lix1, Gpr84, Ube2d3, Rin2, Gbp9, Cebpg, Zfp622,
Bpi, Immp2l, H2-Eb1, Tmem63b, Mrpl14, Zc3h12c, Oard1, Nfya, Fbxl3, Ca13, C3, Sh3tc1, Slc25a10, Cd40, Usp3, Zfp111, Zbtb21, Tex264, Itpkc, Herc6, Rac2, Aldoa, Rplp0, Pan2, Wbp1,
Tm2d1, Kansl1, Rida, Pop1, Nfkbie, Pigg, Scrn3, P3h1, Cirsr, Ulbp1, Icam1, Rnf38, Lrrc63, Lcp1, Zfp719, Polm, Ccl5, Zfp317, Tspan2, Map3k7, Nhlrc3, Cyth3, Ccsap, Map4k4, Vps72,
Gtf2a2, H2-K1, Slf2, Tgfb1, Gpr31b, Terf2, Pabpc4, Ptpn12, Phf21a, Zfhx2, Trip4, Csnk1g1, Adgrf3, Niban1, Adora2a, 4833439L19Rik, Rsbn1l, Zfp456, Utp11, Rrad, Prkcd, Cbx4, Unc119, Cfp, Art3,
Sucnr1, Txnrd3, Pvr, Tpcn1, Slc30a6, Notch2, Drc10, Slc38a2, Rrp9, Parp3, Akr1c12, Ppp2r1a, Ogdh, Pde6d, Cops7b, Sucla2, Abcb1b, Ctbp2, Atp8b3, Strip1, Pycr3, Smad3, Zbtb11, Ibtk, Maoa,
Gch1, Bcap31, Rnf213, Vamp4, Dse, Rdx, Anxa4, Susd2, Fuz, Irak1bp1, Gtf3c1, Katnip, Ccr9, Prkab2, Gid4, Marco, Phldb1, Nfatc1, Dap3, Cyld, Ndufaf3, Fzr1, Atosb, Zfp69, Nup62,
Il4i1b, Atf5, Wasf2, Tial1, Shroom1, Rnf2, Erc1, Nr6a1, Ldlrad4, Wipf2, Fhip2a, Inf2, Hyal2, Ccnl1, Specc1, Micu3, Plpbp, E2f3, Csf3r, Nadk, Ccdc6, Tmem192, Rffl, Atg16l2, 6430571L13Rik,
Aak1, Zfp275, Otud5, Rlbp1, Pik3c2g, 4921524J17Rik, Pan3, Inpp5a, B9d2, Snx7, Irf5, Myl12a, Map3k8, Itih1, Prdx6, Ninj1, Lzts2, Ifnb1, Cntnap1, Ccr10, Trim13, Gna15, Foxh1, Saxo2, Efl1,
Clec4e, Hps6, Fxyd1, Btg2, Cgas, Mideas, Fam227b, Dtwd1, Xndc1, Rnf121, Ms4a7, Aebp2, Clpx, Trim36, Rdm1, Rmi1, Ly96, Hnrnpk, Tagap, Zc3h7a, Ttk, Iars1, Grcc10, Plgrkt, Pirb,
Ssb, Lsm14a, Rras, Rab8b, Ube2f, Tnfsf9, Slc45a4, Fam53b, Tedc1, Sec23b, Tjp2, Bcl2l1, Tmem126b, Mef2c, Pam, Smim15, Gfod1, Cnksr3, Polr2e, Phtf1, Zyx, Pex2, Bbs12, Raph1, Parp2,
Nr1h2, Cep350, Agtrap, Mapre2, Prr14, Lamb3, Cltc, Tpk1, Ptpn3, Abl1, Vcam1, Cnpy3, Sec24a, Mdp1, Stx16, Tlr9, Rsl1, Golga7, Agpat1, P2ry13, Chd4, Ahnak2, Cep162, Slc39a1, Abi1,
Smim30, Shisa5, Trem3, Vps13a, Slc35f5, Ncf4, Gbp3, Map2k2, Inka1, Slc25a37, Slamf8, Cttnbp2nl, Smim10l1, Prpf40a, Arl6ip6, Slc29a1, Pwp1, Nudt9, Ilf2, Atp11c, Timm44, Sema4a, Ino80d, Or1e29, Cdc14a,
Pnrc1, Hpca, Edem1, Osgin1, Arl6ip1, Fbxo46, Slc7a7, Cd300ld, Tpt1, Tgif1, Srebf2, Xrcc1, Spi1, Pinlyp, 1110004F10Rik, Il18rap, Taf4b, Rnd1, Csf3, Ttc17, Sh3bp2, Cmklr1, Golga5, Tnfsf13, Nelfcd,
Cltrn, Six6, Hrh1, Rsad1, Ms4a4c, Pira7, Pira6, Pira4, Pira11, Mocs1, Gm14548, Zbtb17, Cbx1, S100a4, Trim30c, Stx4a, Yaf2, Lin54, Polr3e, Lpar6, Gm33989, Zc3hav1, Bri3, Slc75a1, Rnpep,
Pfdn5, Entpd2, Pus1, Nptn, Smdt1, Rcc2, Bmpr2, Mt1, Il12rb2, Il1rap, Fez2, Baz1a, Rps6ka1, Zfand3, Ptgs2, Col27a1, Wdtc1, Mfsd12, Cpt2, Il10rb, Dgkz, Prr12, Cbll1, Senp1, Pfkm,
Sec23a, Cd300ld3, Zdhhc3, Rap2c, Pafah1b3, Exosc7, Paqr8, Mmaa, Sbno2, Elmod2, Arl2, Nlrc4, Krtap5-25, Naprt, Med10, Nopchap1, Prdm2, Susd6, Srrd, Srfbp1, Kmt5c, Hps4, Dpep2, Zfp62, Bcl2l11,
Vim, Eci1, P2rx7, Tnfrsf14, Musk, Hivep1, St3gal2, Zbtb40, Il2rg, Cul3, Kmt5a, Haus1, Zfp524, Dcbld2, Bloc1s1, Srd5a2, Usp35, Kctd21, Kcnn2, Spata6, Pbrm1, Emp3, Arhgef2, Ero1a, Zfp64,
Tmem266, Slfn3, H2-Eb2, Apba3, Hspa12a, Eno4, Zfp607b, Zfp516, Yif1b, Parp10, Itpripl1, Dynlt4, Arhgap12, Vps16, Slc44a3, Rcl1, Peak1, Pced1a, Hmg20a, Lrrc8c, Rara, Cdip1, Mlf2, Rnf14, Mindy2,
Bmal1, Tnfsf4, Slc17a5, Ddi2, Ccr3, Zpbp, Tmem238, Cd300a, Pilrb1, Pf4, Npm2, Hivep2, Ap1s2, Rhoc, Lrrk1, Fcrl5, Rgcc, Niban3, Foxp4, Atp13a3, Rcsd1, Exo5, Serf2, Gm12500, Ampd2,
Ptgir, Slc68a1, H3f3b, Cd276, Ankhd1, Ppp4r3b, Mafg, Dcaf12, Il27ra, Cpne2, Skil, Dph5, Cxcl3, Degs1, Zfp865, Marchf5, Cpeb3, Ovca2, Ptp4a1, Jarid2, Rrbp1, Galnt10, Asmt, Taf6l, Slc17a8,
Zfp787, Srsf9, Nox1, Fxr1, Ksr1, Gtf2a1l, Pde2a, Cxcl5, Adcy7, Acod1, Vav3, Atp6v1f, Sspn, Fcgr4, Sod2, Wasl, Tnfrsf9, Tdrd7, Hsp90aa1, Dnajc10, Lsm8, Gm6600, Slc26a6, Niban2, Ms4a12,
Eif1, Rnf149, Kat6a, Plekha2, Tdg, Ier3, Gpank1, Csnk2b, Donson, Gpr132, Abcc1, Hsd3b7, Evi5, Usp27x, Tmem132e, Gpr18, Fam161b, Coq6, Tbl1x, R3hdm2, Oga, Gosr2, Chchd1, Cep112
